Disease: Otitis
Species: Rattus norvegicus
Database: Rat Genome Database disease ontology annotations
Description: Inflammation of the ear, which may be marked by pain (EARACHE), fever, HEARING DISORDERS, and VERTIGO. Inflammation of the external ear is OTITIS EXTERNA; of the middle ear, OTITIS MEDIA; of the inner ear, LABYRINTHITIS.
Identifier: DOID:9007481
Synonyms: Ear Inflammation; Ear Inflammations; Otitides
Parent terms: is a auditory system disease; is a Inflammation
Child terms with annotated genes: otitis media (136); labyrinthitis (2); otitis externa (1)
Evidence codes: ISO sequence orthology

Genes annotated directly (2):
- Smarcd2 (SWI/SNF related BAF chromatin remodeling complex subunit D2): ISO from ClinVar
- Stat3 (signal transducer and activator of transcription 3): ISO from ClinVar

Further genes annotated to more specific terms (137):
- Hivep2 (HIVEP zinc finger 2)
- Il22 (interleukin 22)
- Ptafr (platelet-activating factor receptor)
- Plg (plasminogen)
- Col3a1 (collagen type III alpha 1 chain)
- Lmna (lamin A/C)
- Glb1 (galactosidase, beta 1)
- Tgif1 (TGFB-induced factor homeobox 1)
- Il1b (interleukin 1 beta)
- Vegfa (vascular endothelial growth factor A)
- Ltb4r (leukotriene B4 receptor)
- Naglu (N-acetyl-alpha-glucosaminidase)
- Scn8a (sodium voltage-gated channel alpha subunit 8)
- Mmp3 (matrix metallopeptidase 3)
- Nf2 (NF2, moesin-ezrin-radixin like (MERLIN) tumor suppressor)
- Ankrd11 (ankyrin repeat domain 11)
- Cat (catalase)
- Fgf3 (fibroblast growth factor 3)
- Mbl2 (mannose binding lectin 2)
- Dock8 (dedicator of cytokinesis 8)
- Mapk8 (mitogen-activated protein kinase 8)
- Ctsb (cathepsin B)
- Crp (C-reactive protein)
- Cysltr2 (cysteinyl leukotriene receptor 2)
- S100a9 (S100 calcium binding protein A9)
- Tlr4 (toll-like receptor 4)
- Scgb1a1 (secretoglobin family 1A member 1)
- Fgf6 (fibroblast growth factor 6)
- Bmp1 (bone morphogenetic protein 1)
- Il17a (interleukin 17A)
- Il4 (interleukin 4)
- C2 (complement C2)
- Tbx1 (T-box transcription factor 1)
- Bmp8a (bone morphogenetic protein 8a)
- Ltc4s (leukotriene C4 synthase)
- Bpifa1 (BPI fold containing family A, member 1)
- Il6 (interleukin 6)
- Bmp7 (bone morphogenetic protein 7)
- Ifng (interferon gamma)
- Muc1 (mucin 1, cell surface associated)
- Bmp6 (bone morphogenetic protein 6)
- Mmp9 (matrix metallopeptidase 9)
- Il10 (interleukin 10)
- Nlrp12 (NLR family, pyrin domain containing 12)
- Fn1 (fibronectin 1)
- Champ1 (chromosome alignment maintaining phosphoprotein 1)
- Osmr (oncostatin M receptor)
- Il4r (interleukin 4 receptor)
- Setbp1 (SET binding protein 1)
- Fbxo11 (F-box protein 11)
- Lrba (LPS responsive beige-like anchor protein)
- Tp73 (tumor protein p73)
- Btc (betacellulin)
- Nisch (nischarin)
- C3 (complement C3)
- Phex (phosphate regulating endopeptidase X-linked)
- Rela (RELA proto-oncogene, NF-kB subunit)
- Scnn1g (sodium channel epithelial 1 subunit gamma)
- Mecom (MDS1 and EVI1 complex locus)
- Dyrk1a (dual specificity tyrosine phosphorylation regulated kinase 1A)
- Rpl38 (ribosomal protein L38)
- Mtor (mechanistic target of rapamycin kinase)
- Muc4 (mucin 4, cell surface associated)
- Ctsl (cathepsin L)
- Serpina1 (serpin family A member 1)
- Cald1 (caldesmon 1)
- Bmp4 (bone morphogenetic protein 4)
- Syncrip (synaptotagmin binding, cytoplasmic RNA interacting protein)
- Flt1 (Fms related receptor tyrosine kinase 1)
- Tlr2 (toll-like receptor 2)
- Arpc4 (actin related protein 2/3 complex, subunit 4)
- Csnk2a1 (casein kinase 2 alpha 1)
- Idua (alpha-L-iduronidase)
- Il1a (interleukin 1 alpha)
- Smad6 (SMAD family member 6)
- Scn2a (sodium voltage-gated channel alpha subunit 2)
- Lta4h (leukotriene A4 hydrolase)
- Muc5ac (mucin 5AC, oligomeric mucus/gel-forming)
- Enpp1 (ectonucleotide pyrophosphatase/phosphodiesterase 1)
- Ptchd1 (patched domain containing 1)
- Scn2b (sodium voltage-gated channel beta subunit 2)
- Icam1 (intercellular adhesion molecule 1)
- Cx3cr1 (C-X3-C motif chemokine receptor 1)
- Slc2a1 (solute carrier family 2 member 1)
- Mmp2 (matrix metallopeptidase 2)
- A2m (alpha-2-macroglobulin)
- Ctsk (cathepsin K)
- Alb (albumin)
- Foxp1 (forkhead box P1)
- Oxgr1 (oxoglutarate receptor 1)
- Pth (parathyroid hormone)
- Sall4 (spalt-like transcription factor 4)
- Cdhr3 (cadherin-related family member 3)
- Il2 (interleukin 2)
- Eda (ectodysplasin-A)
- Eya4 (EYA transcriptional coactivator and phosphatase 4)
- Chd7 (chromodomain helicase DNA binding protein 7)
- Muc17 (mucin 17, cell surface associated)
- Gusb (glucuronidase, beta)
- Tlr7 (toll-like receptor 7)
- E2f4 (E2F transcription factor 4)
- Lcp1 (lymphocyte cytosolic protein 1)
- Asxl3 (ASXL transcriptional regulator 3)
- Ltf (lactotransferrin)
- Otog (otogelin)
- Il10ra (interleukin 10 receptor subunit alpha)
- Mrtfb (myocardin related transcription factor B)
- Ncf2 (neutrophil cytosolic factor 2)
- Ifih1 (interferon induced with helicase C domain 1)
- Dkc1 (dyskerin pseudouridine synthase 1)
- Kdr (kinase insert domain receptor)
- Plau (plasminogen activator, urokinase)
- Edaradd (EDAR associated via death domain)
- Med13l (mediator complex subunit 13L)
- Dnah5 (dynein, axonemal, heavy chain 5)
- Fgfr1 (Fibroblast growth factor receptor 1)
- Edar (ectodysplasin-A receptor)
- Stxbp1 (syntaxin binding protein 1)
- Nos2 (nitric oxide synthase 2)
- Pla2g6 (phospholipase A2 group VI)
- Dusp1 (dual specificity phosphatase 1)
- Fgf10 (fibroblast growth factor 10)
- Tnf (tumor necrosis factor)
- Sh3pxd2b (SH3 and PX domains 2B)
- Scnn1a (sodium channel epithelial 1 subunit alpha)
- Slpi (secretory leukocyte peptidase inhibitor)
- Defb1 (defensin beta 1)
- Dstn (destrin, actin depolymerizing factor)
- Grin2b (glutamate ionotropic receptor NMDA type subunit 2B)
- Adnp (activity-dependent neuroprotector homeobox)
- Cfb (complement factor B)
- Scnn1b (sodium channel epithelial 1 subunit beta)
- Spink5 (serine peptidase inhibitor, Kazal type 5)
- Muc5b (mucin 5B, oligomeric mucus/gel-forming)
- Ppp2r5d (protein phosphatase 2, regulatory subunit B', delta)
- Cby1 (chibby 1, beta catenin antagonist)
- Pak3 (p21 (RAC1) activated kinase 3)
